Organism: Homo sapiens
Source: GeneSigDB
Tissue: Sarcoma
Study organism: Human
Platform: affy_U133Plus2
Source paper: PMID 20502458, TableS6e1

Genes (16):
SLAMF1, AL132986.1, ANO9, IRF4, LRRK1, ITGB7, CLEC2D, UHRF2, CD79B, MOB3A, HVCN1, BLK, GRK6, SUSD3, FCER2, MS4A1

Signature: Sarcoma_Missiaglia10_18genes
Supplementary Table 6: Probesets whose expression negatively correlates with miR-206 level within all RMS tumors 
